GTP metabolic process (GO:0046039)
Danio rerio, FishEnrichr library GO Biological Process GeneRIF Predicted zscore

Set type: genes predicted for the term from their co-expression with genes already linked to it

Genes (57):
- vps39 (VPS39 subunit of HOPS complex)
- tnfrsf1a (tumor necrosis factor receptor superfamily, member 1a)
- and2 (actinodin2)
- igf1rb (insulin like growth factor 1b receptor)
- fgfr2 (fibroblast growth factor receptor 2)
- klf2a (KLF transcription factor 2a)
- adgra2 (adhesion G protein-coupled receptor A2)
- myod1 (myogenic differentiation 1)
- musk (muscle, skeletal, receptor tyrosine kinase)
- gsk3ba (glycogen synthase kinase 3 beta, genome duplicate a)
- scube1 (signal peptide, CUB domain, EGF-like 1)
- pdha1b (pyruvate dehydrogenase E1 subunit alpha 1b)
- col12a1b (collagen, type XII, alpha 1b)
- col1a1a (collagen, type I, alpha 1a)
- mul2 (mitochondrial E3 ubiquitin protein ligase 2)
- draxina (dorsal inhibitory axon guidance protein a)
- abrab (actin binding Rho activating protein b)
- quob (quattro b)
- and1 (actinodin1)
- pdlim5a (PDZ and LIM domain 5a)
- egfra (epidermal growth factor receptor a (erythroblastic leukemia viral (v-erb-b) oncogene homolog, avian))
- sox5 (SRY-box transcription factor 5)
- col12a1a (collagen, type XII, alpha 1a)
- crabp2a (cellular retinoic acid binding protein 2, a)
- gna12a (G protein subunit alpha 12a)
- crb3a (crumbs cell polarity complex component 3a)
- pdgfra (platelet-derived growth factor receptor, alpha polypeptide)
- mmp14b (matrix metallopeptidase 14b (membrane-inserted))
- myog (myogenin)
- ldb2a (LIM domain binding 2a)
- mmp11a (matrix metallopeptidase 11a)
- robo4 (roundabout, axon guidance receptor, homolog 4 (Drosophila))
- rab6a (RAB6A, member RAS oncogene family)
- gli2a (GLI family zinc finger 2a)
- mdka (midkine a)
- mtf1 (metal-regulatory transcription factor 1)
- tgfb1a (transforming growth factor, beta 1a)
- pdgfrb (platelet-derived growth factor receptor, beta polypeptide)
- fbn3 (fibrillin 3)
- smad3a (SMAD family member 3a)
- zdhhc16a (zDHHC palmitoyltransferase 16a)
- slc6a9 (solute carrier family 6 member 9)
- hes1 (hes family bHLH transcription factor 1)
- fgfrl1b (fibroblast growth factor receptor like 1b)
- prdm5 (PR domain containing 5)
- lef1 (lymphoid enhancer binding factor 1)
- vap (vascular associated protein)
- il6st (interleukin 6 cytokine family signal transduce)
- lrp5 (low density lipoprotein receptor-related protein 5)
- hmcn2 (hemicentin 2)
- csrp1a (cysteine and glycine rich protein 1a)
- smad7 (SMAD family member 7)
- jag1b (jagged canonical Notch ligand 1b)
- macf1a (microtubule actin crosslinking factor 1a)
- cdon (cell adhesion associated, oncogene regulated)
- fbln1 (fibulin 1)
- adgrg6 (adhesion G protein-coupled receptor G6)
